# ZNF317

Organism: Homo sapiens
Source: Harmonizome dataset JASPAR Predicted Human Transcription Factor Targets 2025
Set type: transcription factor
Association: target gene-transcription factor associations predicted using known transcription factor binding site motifs
Measurement: association by computational motif search

zinc finger protein 317.  (NCBI Entrez Gene Database, 57693)

Genes (2500):
SLC39A13-AS1, KRTAP5-7, H4C15, KRTAP10-6, KRTAP16-1, KRTAP10-2, H3C7, KRTAP4-1, KRTAP5-2, KRTAP10-5, KRTAP4-6, KRTAP10-3, ZBED1, DHRSX, KRTAP4-3, KRTAP5-4, CEACAM21, LY6G6C, CRLF2, TBC1D3G, DUT-AS1, PPAN-P2RY11, THOC3, KRTAP4-12, KRTAP10-1,
OR5W2, ZDHHC11B, TIGAR, GALP, SCYGR3, KRTAP5-1, KRTAP13-3, RNF186, COLEC12, CILP, FAM25G, NUGGC, KRTAP4-11, SRFBP1, OR7G1, SEPTIN3, KRTAP1-5, RAB43, MAPRE2, GPR31, SLC4A8, LY75-CD302, PROC, SPINK9, CRYZ,
DNAH8, TUFM, PCDHB11, KRT84, CEACAM5, LILRA6, PILRA, ADIPOR2, KRTAP12-2, RPS5, MRPL30, RNASE12, KRTAP4-4, KRTAP1-1, ASB5, MYLK3, RORA, TAF11L7, PDE8B, MOGAT2, BPNT1, LRIG3, TOR4A, KRTAP11-1, KRTAP17-1,
CEP295NL, SEC16B, LAYN, SPATA9, PGM2L1, PLAAT4, COPS3, RGS2, TYW3, TMEM39A, POGLUT1, CYP4A11, SBF1, MROH5, CARMIL1, ZNF574, INPP5J, ATP6V0B, ABI3BP, SFTPA2, VSIG10L, NCAPG, MPG, SPNS1, TSSC4,
OR2S2, ITLN1, WFDC5, TSPY10, TBC1D3K, TBC1D3E, CDPF1, SH2B1, MYOM1, AMPD1, OR6J1, MMP26, STON1-GTF2A1L, PCGF5, LAX1, TRIM59, ARMCX5-GPRASP2, SFXN1, ZNG1A, NANOS3, NBPF4, CCL24, TRMT44, OBSCN, ZNF443,
GPR62, TECR, TRIM10, NAT8, ST6GALNAC6, ICAM3, SLC38A5, SCGB1D1, PRPH2, UTP15, ANKRA2, RCAN1, CRB2, TP53RK, COX18, LARGE1, SLC27A3, BTBD17, SLC38A3, KRTAP10-4, KIAA0408, PKD1L1, LINC02762, TGFB2, MMP2,
ADCY10, IP6K2, DMTF1, PRR11, LIPT2-AS1, KRTAP23-1, OR2Y1, RNF182, HHIPL2, MTMR9, SLN, TBC1D3I, OR6B1, PM20D1, SMOX, H2BC4, CTRB1, LCN2, SLC6A12, CHMP4B, KRTAP1-3, ZNF229, ACTL10, KCNE4, ELSPBP1,
KRTAP4-2, METAP1, PES1, ITPRIPL1, NANOGP8, RAB7A, PRRG1, LRFN5, GPCPD1, SYT12, PCDHA6, RNASE3, LILRA5, KRT31, SCYL3, NECTIN4, FUCA2, SHISAL2B, OR52E1, PTMS, ZNF648, PTGDR2, CALM1, INSL4, ZNF804B,
OR2H1, OR11A1, GFRA4, LRRTM4, PLPP5, KRTAP5-11, PRKAB2, SCIMP, PCDH18, CIMAP1D, CALML4, CTRB2, ZMAT3, SIRT7, LDHD, MINDY4, ALG1L2, PIGF, IFI27, FGF7, GEMIN8, SLC47A2, REM1, KRT78, SRMS,
DCAF4, LGMN, RHCG, KRT4, TMLHE, PIGM, CRIPT, KRT76, IFFO2, ANTXR2, EGFL7, RPLP0, RPE, TACR1, MAGEB6, ODAPH, FOLR2, ADRA1A, KCNMB3, USP53, PKN1, DEFA3, HERC6, PDGFRB, TTLL10,
ACER1, TM4SF19, PDE4C, PLCXD1, OLFML2A, GZMA, ITIH6, CCDC200, TRMT9B, ZP4, EIF3D, ADH1C, PCSK6, ACP7, TCIRG1, ANKRD44, PTRH2, PTPRZ1, KIAA2012, COLEC11, NSMCE2, WASHC5, KRT80, CDH15, HSD17B4,
PRELID2, CRACR2A, POLK, MMAB, ZNF222, OPA3, GPR4, GLO1, GUCA1B, OR3A3, PNMA8C, EXOC3L1, RGPD3, NDUFB4, CT45A8, RSPH14, SLF2, ZNF799, SHISA7, KRTAP12-4, LGI1, TMEM52, CYTH4, OR7G3, DHFR,
CENPE, AK1, PJA2, FETUB, SARAF, TMF1, MYCBP2, TC2N, KRTAP4-8, ZNF485, SDF4, TREML4, NPY1R, LRTM1, PIGV, NME9, ACOXL, PRRG2, GCSAM, SLA2, SPDYC, MMP1, ACTG1, GIMAP1, GIMAP1-GIMAP5,
ISX, SPRR2F, KRTAP24-1, SLC16A8, ZNF837, UNC5CL, CLDN8, TMEM14C, MYH3, KRT7, IDS, OPRM1, AGPAT4, ZNF579, CBLN2, CHD9, NNAT, TEX44, SPINK7, SOX4, FOLH1, OR5AU1, TMPRSS3, NLRP2B, NINL,
ZNF679, MRGPRX2, PPP2R2B, PPP1R14D, PRMT6, NR4A1, DEFB105A, TBXA2R, SLC6A1, KRTAP6-2, VN1R1, LRRC37A3, LITAF, KNG1, H2AC4, UBL5, FBXL12, ZNF701, ZNF473, IFIT1B, AVIL, SPACA3, RHOXF2, OR5P2, KRTAP3-3,
LHB, SIGLEC6, LINC02893, TMEM205, NPIPB8, TCN2, PAM16, GSTM4, AKR1C1, URB1, KRTAP13-2, RANBP10, TAS2R19, NCR2, ARHGAP45, VWA5B2, NAA30, RAB6D, SLC22A17, TBX22, CHRNA6, GADD45B, TFAP2B, OGFR, PIN4,
RNF11, PSORS1C1, SH3TC1, FXYD4, RAB8B, RAB4A-AS1, APPBP2, PHYHIP, BLK, DEPTOR, GNPAT, FSAF1, SEPTIN8, SGPP2, THY1, PCBD1, ZNF763, HR, OOSP4B, TMSB15C, TMEM63B, OR8B4, CFHR3, SNPH, TMED7-TICAM2,
GPRASP2, TRAF5, STAT2, CYP2A13, FANCE, HERPUD2, KRTAP29-1, CYGB, AGXT, NEK10, NCR3LG1, CENPK, PPWD1, RSU1, FCRLB, OR6K2, MAGEA10, CDH19, CHORDC1, DNAJC18, SLC25A22, ACACB, TINAGL1, MMP12, RBBP9,
AZGP1, SRPX2, TRHDE, CYP4F3, NIPA1, PLA2G2D, MYMK, SERINC3, KRTAP2-3, LRIT2, DNM3, GNA12, SCYGR6, SUCLG1, SLC12A3, OR2T6, MFGE8, IQGAP3, PRDX3, MUS81, NRG4, NDST4, GPR83, CCDC83, RNF222,
HECTD2, SPRR2E, CYP8B1, DLC1, FAM228A, GPR55, TUBB, PALLD, GNS, TBCEL, LINC02854, HNRNPCL4, OR52R1, HYAL2, PRCD, ZNF669, TRPV3, N4BP1, PKMYT1, FMO4, KIF20B, LCE2D, DDX19B, AARS1, PGF,
ZKSCAN8, SRI, IGSF1, CCNA2, TRIM39, GPR15, SH3D19, SCGB1D2, SAXO1, RRAGA, OR2AG2, SPAG8, PDZD2, IRAG1, LTB, SMC6, CLYBL, DLL4, ABCA13, EMP1, CHRNG, HPS1, SFXN3, VCX, UXT,
TRIL, ESM1, SLCO2B1, PADI3, AOC1, DHRS7, NR3C1, LHFPL6, DCAF5, RBX1, CATSPERH, KAZN, TRIM16, CA4, LIMD1, RDH16, SLC38A11, SPPL2A, PRSS37, TIRAP, MBL2, ZBED3, NBR1, BRCA1, GLYAT,
PRR29, STK36, RNF25, GABPB2, PCDHGB6, ZNF407, ZXDB, HSCB, ATPAF2, PPM1N, PHACTR1, NPRL3, MAGEB4, PRAMEF26, CYP26B1, PIK3CA, FGA, COL6A3, CDC42EP3, FYCO1, SEZ6L2, PKD2L2, FGF16, KRT23, SPMIP5,
IFNA6, PKIB, DNAAF3, SUCLG2, CKS2, ACTG2, CD79B, CFH, ADGRG5, TFIP11, KCNH8, PXDNL, RND1, LZTS1, TELO2, SIRPD, KLHL36, DEFA1B, DEFA1, PANX3, HECTD1, TYW1, RERE, RANBP17, TAAR1,
PDCL3, SPCS2, PPY, ANKRD39, ANKRD23, SFT2D3, OR6K6, TUNAR, LACRT, CST9L, DHDDS, PCIF1, OR5M8, CHRNB4, NOX5, TRIM38, KBTBD11, ERMP1, MAP3K19, SLC22A12, KRTAP4-5, OR13J1, PGPEP1L, ZNF682, ZNF213,
MT1G, TMC3, DLGAP3, RUFY4, FAM180B, SDCBP2, PGAM4, EPN3, AOC2, OR10H2, RHEX, ASPSCR1, COQ8A, CPA6, YWHAQ, KANSL1, TATDN3, TUBGCP6, SGK3, SARM1, MALL, KRT1, XAGE1A, GPR34, GAN,
SLC25A19, IZUMO1R, SUB1, EPCIP, PDE9A, AKIRIN1, ZEB1, AK7, ANKRD37, FAM124B, PTP4A3, TRHR, MICOS13, CKLF, TK2, CKLF-CMTM1, KRABD2, SSR1, LGALS12, DOK3, CT45A10, DDAH1, APBB1, AZIN2, UQCC4,
PRKCSH, TMEM132E, TMEM101, GPNMB, ATP5MGL, P4HA1, SLC5A8, TLK1, SKA2, UCP1, GLRA1, KCTD11, KRTAP22-1, TBC1D8, CNOT11, SCNN1D, PRSS16, CHRNA4, MYADML2, SDR42E1, CFL2, PCDHB14, MYO1E, RIPK2, B4GALNT2,
BACE2, ANAPC10, LYZL6, KCNK16, PNPLA8, POMZP3, CPEB1, TAS2R31, TAS2R43, ANKRD42, KLHDC2, CYP2C18, FLG2, KLF11, SERPINE1, OR10T2, CPLX3, EPOR, TPD52L3, FCRL6, TAS2R20, KPNA7, ACYP1, POLR1D, PCDHB6,
TPCN2, LGALS16, KRTAP9-1, CETN3, CADPS, OPALIN, PISD, SLCO1B1, ASB9, FBXO40, GBP5, ZWINT, PAGE3, POTEB3, FRMD6, BFSP2, NKX3-2, MSH3, WDR91, GOLT1A, RTF2, ZNF83, CCDC192, SRRM5, MYZAP,
PLEKHM2, OTULIN, LDLRAD2, OR7A5, RBM27, ZNF823, MYF5, PABPN1L, HSFX4, OTOP3, TPRX2, ZNF44, SLC26A3, CHST9, LRRC15, POC5, CCR7, FIZ1, SLC5A5, DCTN2, NBPF10, ENO4, SNX24, ADH1B, CHI3L1,
CCDC141, ZNF155, OR2B2, HIP1R, ARHGAP26, OPN1LW, SMIM44, SLC24A5, IPMK, ZNF567, XCR1, XAGE5, ADGRF1, CLCN1, NKAIN1, OR5M11, S100A2, SHOX, PNPLA7, STRC, SERINC4, GRIP2, PFKFB1, PRH2, ERICH4,
ETS1, BLNK, BOLA2B, GPSM1, SSR2, CD6, GZMB, STK24, IFNL3, SLC13A2, PEDS1, SRPX, SHOC2, DST, BEND6, KCTD2, TRPM7, SAXO5, PLCB2, NXT1, MINAR1, PDE6B, TSHR, TSKU, PRB4,
PCDHGC5, APBB1IP, RGPD5, FILIP1, CERS1, ENOX1, CAPN6, MAGEA11, LRRC43, CALCRL, HSFX1, ITM2C, RGS17, EHBP1L1, MYBPHL, PPIL3, CYP4A22, FCMR, TMEM184C, IQGAP1, PTPRH, OR2A42, SEPSECS, PSMB3, CPA2,
KRTAP3-1, OR5AP2, AIF1, FAM107A, CYBC1, ZNF878, GSTT4, SPC24, ZNF157, MFNG, SCUBE2, LRRC3C, PAGE5, ACKR1, FUT6, H2AC11, LMCD1, NQO2, AMMECR1, GNG5B, OR4M2B, ATAD2B, UBXN2A, ZSCAN5A, UCP3,
IRF2, STARD13, CXCR6, UGT1A6, SERTM2, TEX38, MTMR11, EPN2, XKR3, STEEP1, MMP27, TRAPPC4, RPS25, HCRT, GHRL, NOL6, DPEP1, DSCAML1, SLC17A6, NBPF6, OR11L1, MAB21L4, SLC1A4, SERINC2, MAP3K8,
CAPN10, CD1E, CDHR4, FBL, DKK4, CLEC4M, SLC35G1, NKPD1, ARHGAP6, RNF139, TAF11L9, TAF11L10, TAF11L8, SYT14, OR7A10, ERVW-1, GNAL, RAD23A, LYPD4, DMRTC2, SLFN12, ZNF331, OR1E2, ITGAE, NR5A1,
FCRL4, CDC37, KLF6, PAX6, CYSTM1, CST8, CENPC, RAPGEF4, OLFM3, ZSWIM6, FAM111A, NOTUM, SPATA7, TEDDM1, ALDH3A2, EPHB6, MS4A7, MS4A14, LRRC23, SULF2, FBXO3, KCNS2, TMEM51, UCMA, NICN1,
GALC, SLC24A4, IVL, GNG14, PIK3R5, CYP2R1, SNAP25, CALD1, HOXB7, OR8K5, TIMP4, KRTAP6-1, HTR2B, FBLN5, TBCC, GSTT2, TBC1D30, OR4D10, ALPK3, CEACAM6, SLIT3, ICAM2, TMIGD2, PDE1A, SUN5,
BAAT, PIGU, TNFRSF17, SLC27A2, MGAM2, QRFP, METTL18, ACTRT2, ZCCHC24, CD27, EIF5AL1, ZFP14, CAV3, QSER1, SHARPIN, DUSP19, GRIA4, OR1D5, OGA, LRRC53, WDR97, CACNA2D4, ERH, IL33, ADAMTS15,
ZNF737, SLC25A48, SLFN13, CFAP20, GPR151, OTOP1, ATXN7L2, RNF5, ERG28, STAC3, SLC26A6, CHGA, ASB16, ZFAND2A, OOSP2, RORC, TFF3, PRR18, PLA2G2E, BCL6, SPDEF, GNG13, RAB3D, FEZF2, UGT1A10,
MRFAP1L2, HOMER2, PRSS57, CD68, KCNF1, CRYBA2, TENM3, BCR, SMAD3, GDF15, ATXN7L1, CCL20, SLC13A4, MAPK13, BSPRY, KLHDC9, HMHB1, ICE2, TNNC1, ARL17B, NPBWR2, DHRS7C, CNDP1, ADA2, STARD7,
APEX2, RNPEP, HERC3, OR10H3, TNK2, FAM117B, COLGALT2, DSC3, NGRN, ZNF709, TENM1, WDR11, SSC4D, CLEC1A, HDGF, ABI2, PCP4, VPS51, CXCL3, RGS21, RGS9BP, MUC6, TTC9, TSTD1, IFNA2,
UGT2B15, ZNF667, LCE3B, CDH5, LYPD6B, TEX51, LMO3, MYLIP, HSD3B2, DLL1, SAA2, FLT1, LRRC38, APOL1, PHACTR3, CSMD2, FAM163A, SEC24C, ABCF3, HLA-DQA2, MC3R, DIDO1, MTHFD1, DAPK2, KRTAP9-3,
CCL7, SPI1, ICA1, KDM8, ATF4, TCAF2, KRTAP12-1, EIF3CL, SLURP2, DBNDD2, MED29, PAF1, URM1, WASHC2A, WASHC2C, HSPA14, MSANTD7, ERCC3, MAS1L, TGIF2LY, TTR, RBBP8NL, PLET1, TGIF2LX, OR1A1,
OR51F1, MED23, ENPP3, LMO2, TAS2R46, UBE2I, CTXND1, GALNT5, DOK7, MYH15, SLC22A24, FOXJ2, GNPDA2, EEF1B2, NDUFS1, EXPH5, SSC5D, ALDH5A1, GPLD1, SAMM50, TRIM5, TNFAIP8, ADAM9, TM2D2, FAM3C,
CCDC116, RGL4, UPK1B, WBP2, MYO5C, OR51G1, B4GAT1, ANXA8L1, CDX4, MED14, ARFIP1, CKMT1A, CKMT1B, NSUN5, TOR1AIP2, CCNT1, SERINC1, NINJ2, TPRG1, SGF29, SELENOV, SULT1C4, ZGPAT, GBP1, DPY30,
KLHL20, FNDC11, EPHA10, KCNA2, ALPG, TP53AIP1, TNFRSF1A, LEMD2, GINS2, ABCC4, OR10G2, SAP30, NUP133, PVALEF, ZNF674, BGLAP, CLCF1, ZNF852, SERPINA9, GOLT1B, RECQL, AIF1L, CBX6, LY6G5C, FXYD2,
LRRC74B, ANKRD35, TMEM266, LTC4S, SEC13, ARHGAP22, PDCD7, ARL14EP, TMEM256, TMEM86B, E2F5, REXO2, EWSR1, IL31RA, SCYGR1, MTARC1, EEF1D, GPR45, TXK, PXMP2, TNFSF9, CSNK2A2, PIGQ, NHLRC4, MATR3,
OR9A2, DZIP3, METTL23, SIAH1, LGALS14, CYP21A2, MTFR1L, SFSWAP, HPSE2, OPN4, UNC13D, SLPI, OCM, ZNF75A, ST20-MTHFS, TSACC, MFAP1, FIGN, DOCK2, ZNF43, ROBO1, NDUFA2, OVGP1, GDF2, SLC7A8,
FCRL5, OR1L8, TEF, FHIT, RALY, ANKUB1, CLDN2, SSR3, TMOD1, N4BP2, ARHGEF15, ZNF3, SHC4, CCDC152, OR51B2, CUTA, XRRA1, DYRK2, MBLAC1, SNX12, BCAS1, F7, ANXA7, MRPS26, BCL2L2,
SNCG, MED27, SYNPR, SLC1A7, SLCO1A2, SBDS, NANOS2, KLHL35, RNF207, CNKSR3, ZG16B, SRSF11, LRRC40, BDKRB1, RIBC1, IL17REL, OR4D1, SVOP, KCNG4, EIF3L, ZNF404, EFNB1, OR2AE1, P2RX6, RETNLB,
ZBTB7B, DENND1B, POLN, CLCA1, HAUS3, ALPL, WFDC1, CD81, YY1, TEX54, MYO7A, EEF1G, TMEM45B, SLC46A2, FANCF, OVOL3, CFC1, SPMAP2L, ASAH2, PYDC1, LTK, BPIFA1, WNT2, FABP6, GLIS3,
PANO1, BUB1B, CLINT1, RAI1, PEX26, S100G, CRHBP, TRAP1, AFF1, TRIM49D2, WDR6, APOL4, TMEM123, KCNK10, BCLAF3, RAET1L, GIMAP6, PDILT, MMD, MCCD1, SPATA31C1, CPED1, PABPC4L, NDUFB9, SCGB1C2,
TMPRSS5, HTATIP2, FBXO9, TENT2, ZNF280C, MATN1, CNOT6, NAPEPLD, TBC1D3, TBC1D3B, KANK2, CALN1, HAX1, RAB27B, SLC38A1, COPS5, FXN, RNF224, TRAM2, NMI, CCDC183, TRIM15, MLANA, RAB3IL1, MOG,
RARB, ATP6V1G1, KIAA0232, TRARG1, GOLGA8A, TRIM29, UGT2B7, THRSP, PCYT1A, OR8B8, TMEM154, SLC25A34, ZNF101, LMBRD2, CEACAM7, SEMA3B, OSR1, OR51I2, ANO3, CHAD, CGB1, OR10A7, LYPD1, OR10A6, MDH1,
PIK3IP1, SAMD9L, ESCO1, ARL6IP5, TGFA, SULT2B1, OR6T1, CYP3A43, TMPRSS4, FCAMR, NUP43, OR10X1, CTNS, GALNTL5, NECAP2, DHX58, CTCF, PLEKHG5, RAB6A, HTRA1, PARD3, METTL21C, PCMT1, NPHP3, TRPM1,
TNNI3, SPDYE13, MMACHC, OR9I1, DTD1, NADK, NIPAL1, OR2AP1, GALR1, C1QTNF6, LRP8, ZNF426, PDCD4, AKR7A3, DYDC1, GPRC5C, HRNR, RAB5C, C1QA, KIF2A, PAX9, GYPC, TNFAIP6, DZIP1, CNRIP1,
DHX34, PIKFYVE, HSD11B1L, DSCAM, TENT5B, QKI, OR6C70, TEX36, CLSTN1, POTEJ, FNDC9, MED15, RPL15, IFNE, KIF18A, METTL15, AQP12B, PSG6, PSG4, RPL32, RIOX2, MRRF, RBM18, MPP2, AGFG1,
FCRL1, ZNF66, CCL16, SLC6A18, MPZ, ST18, NAPSA, ARR3, GREP1, LHFPL5, CTDSP1, BRF2, POLR1B, CCDC59, SLC7A11, SLC9A9, TAGLN3, PRDM11, ZCWPW2, ANKRD20A1, KIF21A, RNF187, ELANE, HYAL3, NAA80,
LSM8, CCR3, CST4, ZCRB1, CYP1B1, OR52B6, PRAMEF12, MTMR12, MYL6, PLAAT2, HHEX, CLIC3, KL, CYB5R5, PRR15, L2HGDH, DMAC2L, RPL3L, RAP1A, TRAF4, SMIM31, PVALB, SMIM29, PHB1, DUSP28,
ATF5, GREM1, SOX10, MYRIP, TMEM116, PHOX2B, ADGRA2, HLA-DOA, GP1BB, DKKL1, AMBRA1, CHD8, MRPL34, DEFB125, USH2A, ANAPC16, GAS1, CCDC32, NUDT6, AFG2A, LPXN, PCSK5, ISG20, F2RL3, GANC,
CSPP1, SLC44A1, ABCE1, STRADB, LCN9, LMBR1, LPAR3, LYZ, ABHD8, CCDC120, SPATA12, DGCR6L, SPOP, PHGR1, ZNF506, PPP1R12C, CDK14, RUNX3, TAPBPL, SLC10A5, TP53I3, DNM1, KCNAB2, CCDC112, CRIPTO3,
ZNF266, XG, STX5, ALDOC, HIBCH, ASCL3, CPAP, HADH, TESPA1, LTF, OR52E4, CREB3L1, DAPK1, SPADH, CASS4, ALOX5, UTP14C, CMSS1, NBPF19, CPPED1, LGALS9C, CTXN3, CMKLR1, GSTZ1, POMT2,
PDLIM2, CXCL12, MMRN1, SPTLC2, CMTM4, ZSCAN30, SLC30A1, CDC42SE1, H1-8, HAVCR2, ITK, EDA, MB, SNX30, OR5K3, IRF2BPL, MAML2, DPH1, TK1, AFMID, ERLN, FRMD4A, TDG, UQCC6, EEF1AKMT4-ECE2,
BCL9, RASL10B, STRIT1, SSU72L1, SSU72L4, PSG8, EPB42, IL1A, SLC1A1, SCX, ALDH6A1, GPR146, TMEM117, TENM2, SULT1A2, SORBS1, IFRD1, PTX3, SPRR1B, LRCOL1, TAB2, INA, ENPEP, FRYL, OR1D2,
HPS5, CSP2, MTARC2, CNKSR1, EI24, RNF122, NOL8, TSLIG3A, JAM2, CERCAM, TSPAN1, OR13C4, EVI2A, CARD16, ACO1, HTR2A, AKAP6, CYP7A1, TERF2, TXNRD1, AK4, USP51, SCN7A, MRGPRD, B3GAT2,
PALM, OPTC, PBXIP1, FA2H, PCDHGA5, TLR1, TLR6, DNAJB9, THAP5, SPATC1, ADORA3, NUDT8, PCYOX1, OR5D13, ADIG, SBSPON, IARS2, GTF2H1, SP100, CDCP2, LY6G6F, ZNF212, PPP1R42, SERPINA12, GATA3,
ARID1B, RIMBP2, TPM4, AIFM2, RAB25, ECSIT, MUSTN1, DHRS9, VWA8, WNT2B, RPS4X, MRPL4, TMEM39B, ZNF547, DDO, MOGAT1, KRT40, PADI6, GYPE, MAGEB17, ZNF138, HEATR5A, TPSG1, LRRC55, ASB6,
CHRNA2, KRT33A, IL17RB, PLD4, MYO7B, TTC29, CHRNB1, HBG1, PSME1, YPEL5, CD163L1, AMIGO1, ANAPC2, SF3A3, FRMPD1, MYH10, TMX3, CCDC102B, TMEM81, FANCD2OS, SIVA1, TLR7, DDX18, ZNF474, ZNF475,
CENPVL3, GRINA, TFAP4, POLR1A, REPS1, KRT9, PRUNE2, ZSCAN20, DAAM2-AS1, OR2L13, FGF1, OR4X1, JAKMIP3, BRAF, HECA, MTNR1B, MAGEA3, RBPJ, CENPVL2, VASH1, ZFP3, TBX6, CHSY3, PCBD2, FAM114A2,
MFAP3, SELL, IFNG, UGT1A7, NARS2, DROSHA, COL1A2, FAM81A, CBX4, CDCA5, ZFPL1, BLTP3A, PRKCB, MC1R, ATAT1, MORC1, DHRS2, CLEC4F, KNDC1, LGALS3BP, KRT75, PDPK1, EFTUD2, CT45A7, TROAP,
AURKAIP1, EPHB1, PRND, OR10K2, RAD51B, CD200R1, TCEANC, HLA-DQB2, METTL25, CST2, KRT6A, NDUFB7, AMER1, BOD1L1, DRGX, CASP14, RAB36, GEMIN6, SRSF7, NR6A1, SSU72L2, TRIM75, RPL10L, PHF2, PTPN22,
ZNF723, NCAPG2, RNF13, GLI3, SLC4A3, DBT, KRTAP9-7, MMRN2, ZNF273, KISS1R, CEPT1, VNN1, ACSBG1, ZNF80, PTCD2, STOML3, VAMP7, TSPAN32, MREG, GNAI1, IL9R, OR2M7, SLC25A15, NOTCH2NLB, NIPSNAP3A,
DCPS, OR1J4, PRPF38A, TNF, GPR157, ATG16L1, OR13H1, TRPV1, CUX2, KLHL30, CRB1, PPP1R9A, OR8D2, CCDC7, DISP3, OR10G3, PPEF1, PPP1R26, RBM10, PRLH, UBL3, VWDE, SLC4A5, ITGA6, AKR1B10,
NXPH4, GRIA1, ELOA2, OR5B21, SHD, SPATA22, TMPRSS7, OR7C1, OR52P1, SNTG1, SYNGR1, HGH1, NTNG2, DEFB128, CSTF2T, ZNF689, PNMA1, CENPVL1, NECTIN1, MINAR2, ASAH1, EDAR, MXI1, TMEM106C, WFDC8,
PYROXD2, PCGF2, CCND1, SPATA21, CEL, TFCP2L1, SLC4A11, TRIM14, ERC2, LY86, SNRPB, DCAF4L2, TMEM59, RALYL, WDR44, THSD7B, OR4C45, CAMK1D, CASP12, MAN2C1, HELQ, MRPS18C, RASGRP1, PLAAT5, MRPL17,
STAT4, CD2, HABP2, UACA, TMCC3, AKT1S1, PTPRF, TMEM132C, C1QTNF3, ZMYND11, KIR2DL4, LSMEM1, HILPDA, RARS1, EPHA5, MMP8, OR5M10, LCTL, SPATA31F3, TMEM167B, DUSP12, IL12RB1, OCEL1, TMEM107, PELI2,
SPEM2, GRIA2, ZNF660, CADM4, USO1, PPM1K, PFN2, DDC, GALNT6, GPR20, CCKAR, BIRC7, PRB3, RBL1, PLEKHJ1, GJA4, RAET1G, KIF1C-AS1, FYRD1, SLC23A3, METTL4, NDC80, CTNNB1, PIK3R4, MAN2B1,
WDR83, NSUN6, ARL5B, FCN3, PIAS3, KCNJ5, GLIS2, BOK, EIF2B4, ALG5, SERGEF, POU4F2, HSD17B10, IL18, CCL2, APCS, SCHIP1, PRDX5, PSMB1, KBTBD2, MOK, GGT7, FUT8, IDH3G, IFNA7,
MRPS30, MAGED2, INPP5F, ZNF678, KLK9, COX19, MDP1, IER3, MMP11, SEPTIN14, HNRNPH2, ARMCX4, ETFA, TANC2, PSMB5, POLI, LMAN1, ERAP2, SREK1, ZNF608, HABP4, CXCL5, ZNF599, APAF1, IKBIP,
RPS6KL1, PABPC1L2B, NTN5, POTEG, LTA, PHYHIPL, TTBK2, CD33, MALSU1, PAQR9, NEK4, DEFB116, OR6C4, XAB2, CRYBA1, CIMIP4, PTPRE, SHFL, C8A, MCF2, CAPN1, BRDT, HIBADH, FSHR, ZNF366,
SPACDR, OR6C75, FAHD2B, SF3B5, DEGS1, CCDC33, ZNF510, PDE3A, AGTPBP1, AMY1B, SMIM21, ACACA, TADA2A, HDAC5, IFT74, QPCT, FGFRL1, EDEM1, P3H1, FSIP2, GIT2, CA1, STK11, EIF5A2, ZBTB17,
DTX3L, MYO16, ANKRD42-DT, MATN4, OR52I1, ANKS4B, B3GALNT2, GCLC, SLC17A3, PLXNA1, SHC3, NSG2, PPP2R3A, LILRA2, BLOC1S4, MYLK4, METTL24, PTPN7, CS, SDC4, DNAJB8, METTL13, MPC1L, STAM2, TNFRSF10C,
TAS2R38, RD3, ATP6V1C1, TCEAL6, UCN2, INF2, EPHB3, RNF19B, POM121C, KRT85, NOCT, TAAR8, AGPAT1, LRP12, KCNU1, UBA6, NPSR1, HAUS2, LRRC57, PPP1R16B, SERTM1, ARMC8, SLC38A9, HMGCS2, DMXL1,
CCBE1, RGCC, MICALL2, ITLN2, EPSTI1, KCNV1, FSCN2, UGT1A9, SLC38A7, ZBTB42, MARVELD2, ANKRD13A, CCDC186, HCLS1, ZNF226, S100A8, SLC67A1, GDPD3, BUB3, CLRN1, KRT17, KIAA1614, HACL2, EPS8, CST5,
PDIK1L, VWA7, CCDC190, TSLIG3C, MYO1F, TLR10, FOSL2, ITSN2, PCNX4, SFXN5, MSTN, PLCXD2, IGFALS, WIPF2, NFATC1, PHOSPHO1, KCNRG, VSIG1, TNR, VPS41, UGT8, EDARADD, MRPL39, SPATA31G1, OR7E24,
STMN4, ZNF564, HUS1B, SPDYE3, TIGD4, GAA, KRTAP19-1, AQP8, UBXN11, TRPC4AP, FMNL3, APOL5, IFNA13, FAM216B, TSPAN18, DGAT2L6, S100A11, UTY, OR51V1, EFCC1, LRFN4, TMED8, THBS1, RAB29, CPEB4,
RGS8, NUP50, RSL24D1, ACTR2, DEFB1, LRRC8C-DT, FAM180A, FASTKD5, HEY2, SELENOS, PPIC, INKA2, PPP3R1, NKRF, C1QTNF12, ZHX1, ZNF831, RNLS, SLC35G3, CCDC87, CCS, LGALS7B, IFNA10, NME6, PPP2R5A,
CHEK2, RASSF6, CHI3L2, ZMAT2, NT5C1A, SON, CCDC184, GID4, GPR156, IFT20, NFKBID, AKR1C8, CAND2, PPM1F, OR13C3, SNW1, MIDEAS, SPTY2D1, CTXN2, KRT3, TTL, GEMIN7, MX2, MUC12, SLCO1B3-SLCO1B7,
OR2V1, SYS1, PTPRM, STBD1, MAGEB10, FTSJ3, PPEF2, COL11A2, LMO7, CXCL10, SPO11, MED4, PAPLN, SMIM10L1, TUT1, ZBTB8B, LIFR, TPP2, PRRX1, IGFLR1, ZNF566, RIMS1, SPRR2B, RSL1D1, MXRA8,
ITPKB, TAMALIN, SLC51B, FAM90A19, CMTM8, TOM1L2, CXCR4, ADPRHL1, ADAMTS3, OR6B2, BTG2, PPP1R37, TMEM178A, STRIP2, HTR1A, PUS3, CLPTM1, PDXP, RPL23, DHX29, CCDC159, KIF22, SPSB2, NUP205, HOXC12,
PROM1, VPS11, FBXO38, CAPN13, DVL3, CYFIP2, PHAF1, CATSPERE, CD300C, YIPF1, CCNB1IP1, CLNK, CT55, MCMBP, SEC23IP, APOA4, CCL13, DSG3, ZNF334, OR1E1, GBP7, TAF11L13, TAF11L2, TAF11L6, TAF11L3,
TAF11L4, ZNF446, UGT1A4, BANF1, ZBTB32, TTC8, ZNF117, ERV3-1, SF3A2, HSP90AB1, PIK3C2G, TPRN, LIF, CA2, LGSN, EXOSC4, CCDC102A, ZNF492, ANKDD1B, FAM161A, CCDC50, EMSY, CXCR1, ZNF439, KCNK2,
ITGAV, TVP23A, TMEM213, PCDHB8, CALCR, TTBK1, WSCD2, CAV2, RPS6KA2, FRY, POTEF, RAPSN, MAPT, MOGAT3, SLC39A5, ALDH1B1, CYP26A1, THRAP3, LTN1, NKD2, SUPT3H, LRRD1, PHOX2A, ENPP7, FBXO27,
CLPP, RAD51D, FNDC8, ADAM21, COX16, SYNJ2BP, SYNJ2BP-COX16, ERVMER34-1, RIMKLB, CRYM, BMP15, RPL22L1, TBC1D25, CD3E, MEI4, GTF2I, MELK, CBLN3, RNFT1, NPAS2, GINS4, GLT6D1, TRIM62, NPY5R, PDXDC1,
NCBP2L, FXYD6-FXYD2, TBC1D2B, MAGIX, OR51M1, NUBP2, ABCC2, PLCL1, TNFSF15, VN1R4, MAP4K3, TOPBP1, OR56A3, DHX37, ANKRD13D, FAM236B, ATOH7, TENT5A, TAF7, ERGIC3, OPTN, MYOD1, TPO, KIAA0930, SPICP3,
MS4A18, CIAO1, GLI1, CDC50B, A1BG, SIGLEC7, OR6M1, SLC25A53, RASSF8, PCK2, CETN1, SGO1, GPC2, STAG3, BCO1, ELK4, CEP72, KIF14, POU4F1, WBP4, ELOF1, APOC1, TRMT10B, MROH7, GPR119,
RIC3, ARL4A, IL1B, ELP4, IMMP1L, DIXDC1, TMEM221, FBLIM1, HOXC10, TRIM55, SULT1B1, POPDC2, RFX7, FAM43A, PTPMT1, ELP3, SMCR8, TOP3A, LCE1A, TMEM244, TIMMDC1, RCOR3, CHST11, FMNL1-AS1, FCGR2A,
ZC2HC1C, RGS7, PDE8A, FAM184A, ZNF17, HOXD3, FEZ2, CFC1B, PIPOX, CFHR2, ADCYAP1, MMS22L, SRSF5, NDRG2, LMF2, CLRN2, TAGLN2, UGT1A5, UQCC3, SPRN, PRNP, DTX3, TEX19, EID2B, HYPK

Link: https://ncbi.nlm.nih.gov/gene/57693
